# PMC6530343 F2

Organism: Homo sapiens
Source: Enrichr library PFOCR Pathways 2023
Set type: genes read from a pathway figure of a published paper
Resource: https://pfocr.wikipathways.org/

Genes (9):
- HLA-E (major histocompatibility complex, class I, E)
- CCR3 (C-C motif chemokine receptor 3)
- H2-T23
- MICB (MHC class I polypeptide-related sequence B)
- TNF (tumor necrosis factor)
- MILL2
- CD4 (CD4 molecule)
- H2-T-PS
- MICA (MHC class I polypeptide-related sequence A)

Study: PMC6530343
